Organism: Homo sapiens
Source: Probes & Drugs

Targets (8):
- CDK9 (cyclin dependent kinase 9): cellular pActivity 8.15
- CDK5 (cyclin dependent kinase 5): biochemical pActivity 8.3
- DYRK1A (dual specificity tyrosine phosphorylation regulated kinase 1A): biochemical pActivity 7.5
- CCNT1 (cyclin T1): cellular pActivity 8.15
- CDK5R1 (cyclin dependent kinase 5 regulatory subunit 1): biochemical pActivity 8.3
- CCNA2 (cyclin A2): cellular pActivity 8.15
- CCNA1 (cyclin A1): cellular pActivity 8.15
- CDK2 (cyclin dependent kinase 2): cellular pActivity 8.15

Compound: MERIOLIN 4
